Organism: Canis lupus familiaris
Source: Gene Ontology annotations
Aspect: biological process
Evidence codes: IBA biological aspect of ancestor; IEA electronic annotation; ISS sequence or structural similarity

Genes annotated directly (5):
- P2RY1 (purinergic receptor P2Y1): involved in, IEA; IBA
- GPR83 (G protein-coupled receptor 83): involved in, IEA; ISS
- ITPR2 (inositol 1,4,5-trisphosphate receptor type 2): involved in, IBA
- VEGFA (vascular endothelial growth factor A): involved in, ISS
- HTR2C (5-hydroxytryptamine receptor 2C): involved in, IEA; ISS

Genes annotated directly: involved in, IEA (62):
- DGKQ (diacylglycerol kinase theta)
- DGKB (diacylglycerol kinase beta)
- HCRTR1 (hypocretin receptor 1)
- NPSR1 (neuropeptide S receptor 1)
- LOC119865171 (lysophosphatidic acid receptor 6)
- GPR18 (G protein-coupled receptor 18)
- GPR20 (G protein-coupled receptor 20)
- FFAR1 (free fatty acid receptor 1)
- DGKA (diacylglycerol kinase alpha)
- AVPR1B (arginine vasopressin receptor 1B)
- DGKG (diacylglycerol kinase gamma)
- P2RY10 (P2Y receptor family member 10)
- GRM1 (glutamate metabotropic receptor 1)
- ORAI1 (ORAI calcium release-activated calcium modulator 1)
- GRID1 (glutamate ionotropic receptor delta type subunit 1)
- GPR139 (G protein-coupled receptor 139)
- AGTR1 (angiotensin II receptor type 1)
- GPR17 (G protein-coupled receptor 17)
- LPAR6 (lysophosphatidic acid receptor 6)
- LPAR4 (lysophosphatidic acid receptor 4)
- OXTR (oxytocin receptor)
- GALR2 (galanin receptor 2)
- GPR55 (G protein-coupled receptor 55)
- GPR174 (G protein-coupled receptor 174)
- NPS (neuropeptide S)
- PLCH2 (phospholipase C eta 2)
- GPR4 (G protein-coupled receptor 4)
- F2RL2 (coagulation factor II thrombin receptor like 2)
- GNA14 (G protein subunit alpha 14)
- PTH1R (parathyroid hormone 1 receptor)
- DGKE (diacylglycerol kinase epsilon)
- DGKD (diacylglycerol kinase delta)
- WNT5A (Wnt family member 5A)
- DGKK (diacylglycerol kinase kappa)
- F2RL3 (F2R like thrombin or trypsin receptor 3)
- FFAR4 (free fatty acid receptor 4)
- OPN4 (opsin 4)
- LPAR1 (lysophosphatidic acid receptor 1)
- CCKBR (cholecystokinin B receptor)
- GNAQ (G protein subunit alpha q)
- DGKH (diacylglycerol kinase eta)
- PTGDR2 (prostaglandin D2 receptor 2)
- RASGRP4 (RAS guanyl releasing protein 4)
- MCHR2 (melanin concentrating hormone receptor 2)
- OXGR1 (oxoglutarate receptor 1)
- CCR3 (C-C motif chemokine receptor 3)
- CMKLR2 (chemerin chemokine-like receptor 2)
- CX3CR1 (C-X3-C motif chemokine receptor 1)
- ADGRG2 (adhesion G protein-coupled receptor G2)
- MRGPRD (MAS related GPR family member D)
- FFAR2 (free fatty acid receptor 2)
- GNA11 (G protein subunit alpha 11)
- P2RY8 (P2Y receptor family member 8)
- PLCB2 (phospholipase C beta 2)
- F2RL1 (F2R like trypsin receptor 1)
- DGKI (diacylglycerol kinase iota)
- PRKCG (protein kinase C gamma)
- GPR35 (G protein-coupled receptor 35)
- GPR68 (G protein-coupled receptor 68)
- P2RY2 (purinergic receptor P2Y2)
- DGKZ (diacylglycerol kinase zeta)
- GNG13 (G protein subunit gamma 13)

Genes annotated directly: involved in, IBA; IEA (21):
LHCGR, CMKLR1, ADRA1D, PRKD3, NMUR2, C5AR1, GPR33, LOC485909, ADRA1A, PRKD1, F2R, NMUR1, ADRA1B, FPR2, C5AR2, TGM2, PRKD2, LTB4R, PTGER3, C3AR1, TRHR

Further genes annotated to more specific terms (15):
HTR2B, GNA15, DRD2, HTR2A, TACR1, TACR3, TACR2, PRKCB, ACTN2, DRD3, ADRA2A, DRD1, HTR1B, GRM5, DRD4

GO term: phospholipase C-activating G protein-coupled receptor signaling pathway
A G protein-coupled receptor signaling pathway in which the signal is transmitted via the activation of phospholipase C (PLC) and a subsequent increase in the intracellular concentration of inositol trisphosphate (IP3) and diacylglycerol (DAG). IP3 regulates the opening of calcium channels in intracellular calcium store, leading to the release of calcium into the cytosol. Calcium and DAG activate protein kinase C (PKC), which in turn activates downstream effectors.
Identifier: GO:0007200
Synonyms: G protein signaling, coupled to IP3 second messenger (phospholipase C activating); G protein signalling, coupled to IP3 second messenger (phospholipase C activating); G-protein coupled receptor signaling pathway coupled to IP3 second messenger; G-protein signaling, coupled to IP3 second messenger (phospholipase C activating); G-protein signalling, coupled to IP3 second messenger (phospholipase C activating); phospholipase C-activating G-protein coupled receptor signaling pathway
Parent terms: is a G protein-coupled receptor signaling pathway
Child terms with annotated genes: phospholipase C-activating G protein-coupled glutamate receptor signaling pathway (2); phospholipase C-activating G protein-coupled acetylcholine receptor signaling pathway (2); phospholipase C-activating serotonin receptor signaling pathway (5); phospholipase C-activating tachykinin receptor signaling pathway (4); phospholipase C-activating dopamine receptor signaling pathway (7); phospholipase C-activating adrenergic receptor signaling pathway (1); phospholipase C-activating angiotensin-activated signaling pathway (2)
